Organism: Homo sapiens
Source: DISEASES (Jensen lab), knowledge channel; confidence from 1 to 5

Genes annotated directly (3):
- ACTA1 (actin alpha 1, skeletal muscle): confidence 5, MedlinePlus
- TPM2 (tropomyosin 2): confidence 5, MedlinePlus
- TPM3 (tropomyosin 3): confidence 5, MedlinePlus

Term: camptodactyly-arthropathy-coxa vara-pericarditis syndrome
A syndrome that is characterized by congenital or early-onset camptodactyly, noninflammatory arthropathy with synovial hyperplasia and in some patients progressive coxa vara deformity, and/or noninflammatory pericardial or pleural effusion that has material basis in autosomal recessive inheritance of homozygous mutation in the proteoglycan 4 gene (PRG4) on chromosome 1q31.
Identifier: DOID:0090127
Synonyms: arthropathy camptodactyly syndrome; CACP; CACP syndrome; camptodactyly arthropathy pericarditis syndrome; CAP syndrome; congenital familial hypertrophic synovitis
Parent terms: is a autosomal recessive disease; is a neurogenic arthropathy; is a syndrome; is a synovitis; is a Congenital Hand Deformities; is a Coxa Vara
